Gene list: Juxtaparanode region of axon
Species: Homo sapiens
Database: Enrichr library Jensen COMPARTMENTS
Set type: proteins located in a subcellular compartment
Resource: http://compartments.jensenlab.org/

Genes (9):
- CNTN2 (contactin 2)
- CNTNAP2 (contactin associated protein 2)
- DLG2 (discs large MAGUK scaffold protein 2)
- DLG4 (discs large MAGUK scaffold protein 4)
- EPB41L3 (erythrocyte membrane protein band 4.1 like 3)
- KCNA1 (potassium voltage-gated channel subfamily A member 1)
- KCNA2 (potassium voltage-gated channel subfamily A member 2)
- KCNAB2 (potassium voltage-gated channel subfamily A regulatory beta subunit 2)
- SIRT2 (sirtuin 2)
